Disease: phosphoribosylpyrophosphate synthetase superactivity
Species: Danio rerio
Database: Alliance of Genome Resources disease annotations
Description: An inherited metabolic disorder characterized by increased synthesis of phosphoribosylpyrophosphate resulting in increased production of uric acid and purine that has material basis in X-linked recessive inheritance of mutations in PRPS1 on Xq22.3 that result in increased activity of the gene. The mild form of the disease has late-juvenile or early adult onset while the more severe form has infantile or early-childhood onset.
Identifier: DOID:0111260
Synonyms: gout, PRPS-related; PRPP synthetase superactivity; PRPS1 superactivity
Parent terms: is a X-linked recessive disease; is a purine-pyrimidine metabolic disorder
Evidence codes: IEA electronic annotation

Associated genes (2):
- prps1a (phosphoribosyl pyrophosphate synthetase 1A): implicated via orthology, IEA based on PRPS1 (Hsa)
- prps1b (phosphoribosyl pyrophosphate synthetase 1B): implicated via orthology, IEA based on PRPS1 (Hsa)
